ATP10A (Homo sapiens): relations recorded in MSigDB transcription factor motif sets

ATP10A has its expression controlled by IRF8; SP1; ZBTB14.